microRNA set: inositol-1,3,4-trisphosphate 4-phosphatase activity (GO:0017161)
Species: Homo sapiens
Database: miEAA, GO Annotations indirect mature

microRNAs (11):
hsa-miR-1301-3p, hsa-miR-181a-5p, hsa-miR-222-3p, hsa-miR-23b-3p, hsa-miR-3127-5p, hsa-miR-3613-3p, hsa-miR-421, hsa-miR-520a-5p, hsa-miR-525-5p, hsa-miR-765, hsa-miR-877-5p
